Gene list: regulation of establishment of cell polarity (GO:2000114)
Species: Caenorhabditis elegans
Database: WormEnrichr library GO Biological Process GeneRIF Predicted zscore
Set type: genes predicted for the term from their co-expression with genes already linked to it

Genes (200):
aex-3 ajm-1 akap-1 alg-1 apa-2 apl-1 ark-1 atgp-1 B0198.3 B0353.1 bam-2 bris-1 bug-1 C11E4.6 C29H12.6 cam-1 cbp-1 ccb-1 cdh-1 cdh-9 cfi-1 che-3 chts-1 clip-1 col-99
crb-1 csnk-1 ctbp-1 daf-19 daf-3 daf-4 daf-5 ddr-1 ddr-2 deb-1 dep-1 dgk-1 dip-2 dlg-1 dnbp-1 dpy-21 dys-1 egl-10 egl-19 egl-2 egl-27 egl-30 egl-8 ephx-1 exc-7
F07C6.4 F10G8.8 F26F12.3 F28C1.3 F28E10.1 F32B5.7 F43B10.1 F47G4.4 F54C8.6 F54E4.3 fln-2 fmil-1 frm-3 frm-7 gap-2 gbb-1 gck-4 gei-8 gfrl-1 gid-2 gogo-1 gpb-1 grdn-1 H11E01.3 hbl-1
hda-4 hif-1 hlb-1 hlh-30 hmr-1 inx-1 jac-1 jip-1 jmjd-3.1 jph-1 K09F5.6 K10C3.4 kin-2 kpc-1 ldb-1 let-526 lim-8 lin-14 lin-17 lin-59 lrch-1 lst-6 M02E1.1 madd-2 magi-1
mapk-15 max-1 mca-3 mig-10 mig-38 mig-39 mig-6 miz-1 mpz-1 nhl-2 nhr-1 nkb-1 nlr-1 nrx-1 pac-1 par-1 pis-1 pitp-1 pkc-1 plc-1 plx-1 plx-2 pqn-41 pqn-87 pry-1
ptp-1 ptp-3 R04E5.8 rbc-1 rga-9 rgs-6 rpi-2 rpm-1 sam-10 sax-7 scd-1 sea-2 set-16 set-19 shn-1 slo-1 sma-9 snf-1 spc-1 spv-1 src-1 ssl-1 sup-26 sup-37 syd-1
syd-2 syg-1 syg-2 T04C9.1 T28D6.4 tag-278 tax-6 ten-1 tln-1 toca-1 toe-4 tol-1 tpa-1 tub-2 twk-2 unc-1 unc-10 unc-103 unc-11 unc-13 unc-16 unc-18 unc-2 unc-26 unc-33
unc-41 unc-44 unc-51 unc-53 unc-70 unc-73 unc-79 vab-1 vab-10 vps-50 W03G11.4 W06H8.6 wdfy-3 Y39G10AR.11 Y43F8C.3 Y50D7A.8 Y54G2A.26 Y64G10A.7 Y75B8A.6 Y97E10AR.1 zag-1 zfh-2 zfp-1 ZK287.1 zoo-1
